Saguinus leucopus: curated Gene Ontology annotations
Source: UniProt-GOA
Evidence codes: ISS sequence or structural similarity

NADH dehydrogenase (ubiquinone) activity (molecular function, GO:0008137)
- MT-ND1 (NADH-ubiquinone oxidoreductase chain 1): enables, ISS

mitochondrial electron transport, NADH to ubiquinone (biological process, GO:0006120)
- MT-ND1: involved in, ISS

mitochondrial respiratory chain complex I assembly (biological process, GO:0032981)
- MT-ND1: involved in, ISS

mitochondrial inner membrane (cellular component, GO:0005743)
- MT-ND1: located in, ISS
